Disease: Uric acid measurement (procedure)
Species: Homo sapiens
Database: DisGeNET, all sources
UMLS: C0202239
Class: Laboratory Procedure

Score 0.1 to 0.3 (264):
JAG1, ALDH2, ATP6V1B1, CAPN1, CASP9, CHRM1, CHRNA5, CPS1, CPT1A, DACH1, DPEP1, ENSA, ERBB4, ETV5, MECOM, FRK, GCKR, B4GALT1, GMDS, GNAS, GPLD1, H1-2, HBB, NRG1, HLF,
HLA-DRB9, HNF4A, HNF4G, IGF1R, INHBC, INSR, INSRR, KCNQ1, KLC1, FADS3, LMNA, LRP2, LRP4, MTX1, MUC1, MYL2, MYO9A, NEO1, NFATC3, NFIC, NFKB1, NTRK1, OAS1, ORC4, OVOL1,
PC, PDE4C, PDZK1, PKD2, SERPINF2, MAPK6, PTPRF, NECTIN2, PYGM, MAP4K2, RAB27B, DPF2, RREB1, ATXN2, SLC17A1, HNF1A, TCF7L2, TFDP2, THBS1, THBS3, TM4SF4, TOP1, TSHR, UMOD, VEGFA,
WNT7A, XRCC3, PAX8, CUBN, SLC14A2, BRAP, H2AC4, H3C2, CMAHP, BCAS1, INPP4B, BAZ1B, USP2, ZMYM6, SLC22A6, NRXN2, FADS2, ABCG2, BABAM2, CYTIP, USP34, DHX38, KIAA0319, RBM8A, WDR1,
SLC17A4, FAM13A, H2AC5P, BAIAP2, TRIM38, NEBL, ARL6IP5, SLCO1B1, NFAT5, SLC17A3, SLC22A7, SLC27A5, SLC7A9, TMC6, AAK1, R3HDM2, MLXIP, RPH3A, NINL, FAIM2, MAST3, NCOA6, SIPA1L3, CUX2, DNAJC13,
DNAJC16, U2SURP, FLRT1, ZNF318, VAX2, TECPR1, LRIG1, RAI14, TBL2, PRELID1, RNF115, MACROD1, UHRF1, TFCP2L1, A1CF, SCAPER, MLXIPL, IGF2-AS, PRKAG2, SFMBT1, PALS2, HEATR5B, SHLD2, BNC2, BCAS3,
ASPN, ESRP1, GON4L, CDKAL1, FBXO34, GOLPH3L, SLC47A1, CDC42BPG, CARMIL1, SLC22A11, SLC2A9, DPYSL5, VARS2, ZMIZ1, FBRSL1, MARK4, TSKS, ZSCAN31, NSD1, FTO, TOP6BL, AGMAT, NAA25, BICC1, TRIM46,
WDR82, PNPLA3, ACAD10, CMIP, VMP1, OR5V1, OR12D3, SBF2, MXD3, SELENOO, SESN2, FRMD8, QRICH2, MINDY4, GJA10, RSPO3, CEP89, RERG, ZNF518B, EXOC3L2, ZNF160, SESTD1, UBE2Q2, SLC25A26, SLC22A12,
CLNK, KDF1, TMEM171, NCOA7, NDUFAF6, TMCO5A, NRG4, RBFOX3, CNTN4, NIPAL1, KLB, LINC01010, FSIP1, PSORS1C1, PSORS1C2, APLF, ZNF584, PDILT, SLC16A9, JMJD1C, UNC5CL, CNIH2, WDR72, NALCN, MAJIN,
RCOR2, HECTD4, KSR2, HNF1A-AS1, KCNQ1-AS1, CCDC18, RAF1P1, GUSBP2, EEIG1, EEF1AKMT2, PCNX3, LINC01801, LINC01721, TEX41, CRIP3, CENPP, FAM86MP, ASAH2B, PAX8-AS1, INS-IGF2, ADPGK-AS1, LINC02532, USP2-AS1, HOXD-AS2, CHASERR,
STX18-AS1, INMT-MINDY4, HLX-AS1, PLCG1-AS1, CT69, LINC01229, B4GALT1-AS1, MAFTRR, RELA-DT, IDH2-DT, LIX1L-AS1, LINC01991, LINC02794, NRXN2-AS1
